congenital dyserythropoietic anemia type Ib
Rattus norvegicus, Alliance of Genome Resources disease annotations

A congenital dyserythropoietic anemia type I that has material basis in homozygous or compound heterozygous mutation in the C15ORF41 gene on chromosome 15q14.

Identifier: DOID:0111397
Synonyms: CDAN1B; CDA, type Ib; CDIN1-RELATED CONDITION; CONGENITAL DYSERYTHROPOIETIC ANEMIA TYPE TYPE 1B
Parent terms: is a autosomal recessive disease; is a congenital dyserythropoietic anemia type I
Evidence codes: IEA electronic annotation

Associated genes (1):
- Cdin1 (CDAN1 interacting nuclease 1): implicated via orthology, IEA based on CDIN1 (Hsa)
